H4C2 (Homo sapiens): relations recorded in curated interaction databases (part 3 of 3)

H4C2 interacts with RIN3 (IntAct/BioGRID) [PMID 32552912]; RING1 (BioGRID) [PMID 30804502]; RIOK1 (BIND/BioGRID) [PMID 15688035, 21081503]; RMI1 (BioGRID) [PMID 30804502]; RMI2 (BioGRID) [PMID 30804502]; RNF113A (BioGRID) [PMID 35819319]; RNF123 (BioGRID) [PMID 29676528]; RNF168 (BioGRID) [PMID 30804502]; RNF169 (BioGRID) [PMID 30804502]; RNF2 (BioGRID) [PMID 21596310, 24457600, 30804502]; RNF20 (BioGRID) [PMID 21443952, 30804502]; RNF208 (BioGRID) [PMID 31862882]; RNF4 (BioGRID) [PMID 29180619, 32521226]; RNF40 (BioGRID) [PMID 30804502]; RNF8 (BioGRID) [PMID 35831895]; RNGTT (BIND) [PMID 15688035]; RNLS (IntAct) [PMID 30456273]; RNPS1 (BioGRID) [PMID 30804502]; RO60 (BioGRID) [PMID 22863883]; RPA1 (BioGRID) [PMID 27248496, 30804502]; RPA2 (BioGRID) [PMID 27248496, 30804502]; RPA3 (BioGRID) [PMID 27248496, 30804502]; RPL10 (BioGRID) [PMID 30804502]; RPL10A (BioGRID) [PMID 30804502]; RPL11 (BioGRID) [PMID 30804502].
H4C2 interacts with RPL12 (BioGRID) [PMID 30804502]; RPL13 (BioGRID) [PMID 30804502]; RPL13A (BioGRID) [PMID 30804502]; RPL14 (BioGRID) [PMID 30804502]; RPL15 (BioGRID) [PMID 30804502]; RPL17 (BioGRID) [PMID 30804502]; RPL18 (BioGRID) [PMID 30804502]; RPL18A (BioGRID) [PMID 30804502]; RPL19 (BioGRID) [PMID 30804502]; RPL21 (BioGRID) [PMID 30804502]; RPL22 (BioGRID) [PMID 30804502]; RPL23 (BioGRID) [PMID 30804502]; RPL23A (BIND/BioGRID) [PMID 15688037, 30804502]; RPL24 (BioGRID) [PMID 22863883, 30804502]; RPL26 (BioGRID) [PMID 30804502]; RPL27 (BioGRID) [PMID 30804502]; RPL27A (BioGRID) [PMID 30804502]; RPL28 (BioGRID) [PMID 30804502]; RPL29 (BioGRID) [PMID 30804502]; RPL3 (BioGRID) [PMID 30804502]; RPL31 (BioGRID) [PMID 30804502]; RPL32 (BioGRID) [PMID 30804502]; RPL34 (BioGRID) [PMID 30804502]; RPL35 (BioGRID) [PMID 30804502]; RPL35A (BioGRID) [PMID 30804502].
H4C2 interacts with RPL36 (BioGRID) [PMID 30804502]; RPL36A (BioGRID) [PMID 30804502]; RPL38 (BioGRID) [PMID 30804502]; RPL39 (BIND) [PMID 15688035]; RPL4 (BioGRID) [PMID 30804502]; RPL5 (BioGRID) [PMID 30804502]; RPL6 (BioGRID) [PMID 30598506, 30804502]; RPL7 (BioGRID) [PMID 30804502]; RPL7A (BioGRID) [PMID 30804502]; RPL7L1 (BioGRID) [PMID 30804502]; RPL8 (BioGRID) [PMID 30804502]; RPLP1 (BioGRID) [PMID 30804502]; RPLP2 (BioGRID) [PMID 30804502]; RPN1 (BioGRID) [PMID 30804502]; RPN2 (BioGRID) [PMID 30804502, 34079125]; RPP38 (BioGRID) [PMID 30804502]; RPRD1B (BioGRID) [PMID 27248496, 30804502]; RPRD2 (BioGRID) [PMID 30804502]; RPS10 (BioGRID) [PMID 30804502]; RPS11 (BioGRID) [PMID 30804502]; RPS12 (BioGRID) [PMID 30804502]; RPS13 (BioGRID) [PMID 30804502]; RPS14 (BioGRID) [PMID 30804502]; RPS15 (BioGRID) [PMID 33961781]; RPS16 (DIP) [PMID 26751069].
H4C2 interacts with RPS17 (BioGRID) [PMID 30804502]; RPS18 (BioGRID) [PMID 30804502]; RPS19 (BioGRID) [PMID 30804502]; RPS2 (BioGRID) [PMID 30804502]; RPS20 (BioGRID) [PMID 30804502]; RPS23 (BioGRID) [PMID 30804502]; RPS25 (BioGRID) [PMID 30804502]; RPS27A (IntAct/BioGRID) [PMID 24502978, 30021884, 30804502]; RPS28 (BioGRID) [PMID 30804502]; RPS3A (IntAct/BioGRID) [PMID 30021884, 30804502]; RPS4X (BioGRID) [PMID 30804502]; RPS5 (BioGRID) [PMID 30804502]; RPS6 (BioGRID) [PMID 30804502]; RPS6KA3 (IntAct/BioGRID) [PMID 31980649]; RPS6KA5 (BioGRID) [PMID 15010469]; RPS7 (BioGRID) [PMID 30804502]; RPS8 (BioGRID) [PMID 30804502]; RRBP1 (BioGRID) [PMID 27248496, 30804502]; RREB1 (BioGRID) [PMID 30804502]; RRM2B (BIND) [PMID 15765097]; RRP1 (BioGRID) [PMID 27248496, 30804502]; RRP12 (BioGRID) [PMID 27248496, 30804502]; RRP15 (BioGRID) [PMID 30804502]; RRP1B (IntAct/BioGRID) [PMID 19710015, 30804502]; RRP7A (BioGRID) [PMID 30804502].
H4C2 interacts with RRP8 (BioGRID) [PMID 30804502]; RRP9 (BioGRID) [PMID 30804502]; RSF1 (BioGRID) [PMID 28855339, 35831314]; RSL1D1 (BioGRID) [PMID 30804502]; RSL24D1 (BioGRID) [PMID 30804502]; RSRC1 (BioGRID) [PMID 30804502]; RTCB (BioGRID) [PMID 27248496, 30804502]; RTN1 (BioGRID) [PMID 33961781]; RTRAF (BioGRID) [PMID 27248496]; RUFY1 (BioGRID) [PMID 36282215]; RUNX1 (BioGRID) [PMID 30804502]; RUVBL1 (IntAct/BioGRID) [PMID 24463511, 29643506, 30804502]; RUVBL2 (IntAct/BioGRID) [PMID 24463511, 29643506, 30804502, 35271311]; RYBP (BioGRID) [PMID 30804502]; SAFB (BioGRID) [PMID 30804502]; SAFB2 (BioGRID) [PMID 30804502]; SAMD1 (BioGRID) [PMID 30804502]; SAMD4A (BioGRID) [PMID 30804502]; SAP130 (BioGRID) [PMID 30804502]; SAP18 (BioGRID) [PMID 30804502]; SAP30 (BioGRID) [PMID 30804502]; SAP30BP (BioGRID) [PMID 30804502]; SAP30L (BioGRID) [PMID 30804502]; SAR1A (BioGRID) [PMID 35844135]; SART1 (BioGRID) [PMID 30804502].
H4C2 interacts with SCAF1 (BioGRID) [PMID 30804502]; SCAF11 (BioGRID) [PMID 30804502]; SCAF4 (BioGRID) [PMID 30804502]; SCARA5 (BIND) [PMID 15765097]; SCD (BioGRID) [PMID 30804502]; SCHIP1 (BIND) [PMID 15688037]; SCML2 (BioGRID) [PMID 27248496, 30804502]; SDCBP (BioGRID) [PMID 30804502]; SEC22B (BioGRID) [PMID 30804502]; SEC23A (BioGRID) [PMID 22863883]; SEC24C (BioGRID) [PMID 27248496]; SEC61B (BioGRID) [PMID 30804502]; SEC63 (BIND) [PMID 15688035]; SEH1L (BioGRID) [PMID 30804502]; SENP2 (BioGRID) [PMID 29969578]; SENP3 (BioGRID) [PMID 30804502]; SEPTIN7 (BioGRID) [PMID 27248496]; SET (BioGRID) [PMID 11163245]; SETD1A (BioGRID) [PMID 27248496]; SETD2 (BioGRID) [PMID 30804502]; SETD7 (BioGRID) [PMID 11779497, 15525938]; SETDB1 (IntAct/BioGRID) [PMID 11959841, 32814053]; SETX (BioGRID) [PMID 30804502]; SF1 (BioGRID) [PMID 22863883, 30804502]; SF3A1 (BioGRID) [PMID 30804502].
H4C2 interacts with SF3A2 (BioGRID) [PMID 30804502]; SF3A3 (BioGRID) [PMID 30804502]; SF3B1 (BioGRID) [PMID 30804502]; SF3B2 (BioGRID) [PMID 30804502]; SF3B3 (IntAct/BioGRID) [PMID 24502978, 30804502]; SF3B4 (BioGRID) [PMID 30804502]; SF3B5 (BioGRID) [PMID 30804502]; SFMBT1 (IntAct/BioGRID) [PMID 17599839, 30804502]; SFPQ (BioGRID) [PMID 30804502]; SFSWAP (BioGRID) [PMID 30804502]; SGF29 (BioGRID) [PMID 30804502]; SGK1 (BIND) [PMID 15688035]; SHANK1 (IntAct/BioGRID) [PMID 30021884]; SHMT1 (BioGRID) [PMID 22863883]; SHPRH (IntAct/BioGRID) [PMID 28514442, 31434570, 33961781]; SHQ1 (BIND) [PMID 15688037]; SIAH1 (IntAct/BioGRID) [PMID 25416956]; SIN3A (BioGRID) [PMID 27248496, 30804502]; SIN3B (BioGRID) [PMID 30804502]; SINHCAF (BioGRID) [PMID 22865885, 30804502]; SIRT1 (BIND) [PMID 15469825]; SIRT2 (IntAct) [PMID 21081649]; SIRT3 (BioGRID) [PMID 31108370]; SIRT6 (BioGRID) [PMID 33961781, 34244565]; SIRT7 (BioGRID) [PMID 16618798, 30804502].
H4C2 interacts with SIX2 (BioGRID) [PMID 30804502]; SIX4 (BioGRID) [PMID 30804502]; SKI (BioGRID) [PMID 30804502]; SKIL (BioGRID) [PMID 30804502]; SKOR1 (IntAct) [PMID 24502978]; SKP1 (BioGRID) [PMID 27248496, 30804502]; SLC16A11 (IntAct) [PMID 28666119]; SLC25A3 (BioGRID) [PMID 30804502]; SLC25A4 (BioGRID) [PMID 30804502]; SLC25A5 (IntAct/BioGRID) [PMID 24502978, 30804502]; SLC25A6 (BioGRID) [PMID 30804502]; SLC27A2 (BioGRID) [PMID 30804502]; SLC27A4 (BioGRID) [PMID 30804502]; SLC37A1 (BIND) [PMID 15345777]; SLC7A5 (BioGRID) [PMID 30804502]; SLF1 (BioGRID) [PMID 30804502]; SLF2 (BioGRID) [PMID 30804502]; SLFN11 (BioGRID) [PMID 33536335]; SLFN5 (BioGRID) [PMID 30804502]; SLTM (BioGRID) [PMID 30804502]; SLX9 (BioGRID) [PMID 30804502]; SMAD4 (BioGRID) [PMID 30804502]; SMARCA4 (BioGRID) [PMID 17274598, 30804502]; SMARCA5 (IntAct/BioGRID) [PMID 11691835, 16917504, 27248496, 30804502]; SMARCB1 (IntAct/BioGRID) [PMID 27248496, 30804502, 31759698].
H4C2 interacts with SMARCC1 (BioGRID) [PMID 30804502]; SMARCD1 (BioGRID) [PMID 27248496]; SMARCE1 (BioGRID) [PMID 30804502]; SMC1A (BioGRID) [PMID 30804502]; SMC2 (BioGRID) [PMID 30804502]; SMC4 (BioGRID) [PMID 27248496]; SMCHD1 (BioGRID) [PMID 27248496, 30804502]; SMN1 (BioGRID) [PMID 19928837, 30804502]; SMN2 (BioGRID) [PMID 19928837, 30804502]; SMNDC1 (BioGRID) [PMID 30804502]; SMU1 (BioGRID) [PMID 30804502]; SMYD3 (IntAct/BioGRID) [PMID 24981860]; SNIP1 (BioGRID) [PMID 30804502]; SNRNP200 (BioGRID) [PMID 30804502]; SNRNP27 (BioGRID) [PMID 30804502]; SNRNP40 (BioGRID) [PMID 30804502, 37689310]; SNRNP70 (BioGRID) [PMID 30804502]; SNRPA (BioGRID) [PMID 30804502]; SNRPA1 (BioGRID) [PMID 30804502]; SNRPB2 (BioGRID) [PMID 30804502]; SNRPC (BioGRID) [PMID 30804502]; SNRPD1 (BioGRID) [PMID 30804502]; SNRPD2 (BioGRID) [PMID 30804502]; SNRPD3 (BioGRID) [PMID 27248496, 30804502]; SNRPE (BioGRID) [PMID 30804502].
H4C2 interacts with SNRPF (BIND/BioGRID) [PMID 15616580, 30804502]; SNRPG (BioGRID) [PMID 30804502]; SNRPN (BioGRID) [PMID 27248496, 30804502]; SNU13 (BioGRID) [PMID 30804502]; SNW1 (BioGRID) [PMID 30804502]; SNX3 (BIND) [PMID 15688035]; SOAT1 (BioGRID) [PMID 30804502]; SOAT2 (BIND) [PMID 15616580]; SOD1 (BIND) [PMID 15345777]; SON (BioGRID) [PMID 30804502]; SP1 (BIND/BioGRID) [PMID 15616580, 30804502]; SP110 (BioGRID) [PMID 30804502]; SP2 (BioGRID) [PMID 30804502]; SPCS2 (BioGRID) [PMID 30804502]; SPDL1 (BioGRID) [PMID 30258100]; SPEN (BioGRID) [PMID 30804502]; SPHK1 (IntAct) [PMID 24759103]; SPOP (BioGRID) [PMID 32905556]; SPRTN (BioGRID) [PMID 33567341]; SPTA1 (BioGRID) [PMID 30804502]; SPTAN1 (BioGRID) [PMID 27248496]; SPTBN1 (BioGRID) [PMID 27248496]; SPTY2D1 (BioGRID) [PMID 30804502, 33961781]; SQOR (BioGRID) [PMID 30804502]; SRBD1 (BioGRID) [PMID 30804502].
H4C2 interacts with SRC (BioGRID) [PMID 33961781]; SRCAP (IntAct/BioGRID) [PMID 24463511, 27248496, 30804502]; SREBF1 (BioGRID) [PMID 30804502]; SRFBP1 (BioGRID) [PMID 30804502]; SRP14 (BioGRID) [PMID 30804502]; SRP72 (BioGRID) [PMID 27248496]; SRP9 (BioGRID) [PMID 30804502]; SRPRA (BioGRID) [PMID 30804502]; SRPRB (BioGRID) [PMID 30804502]; SRRM1 (BioGRID) [PMID 30804502]; SRRM2 (BioGRID) [PMID 30804502]; SRRT (BioGRID) [PMID 30804502]; SRSF1 (BioGRID) [PMID 30804502]; SRSF10 (BioGRID) [PMID 30804502]; SRSF11 (BioGRID) [PMID 30804502]; SRSF2 (BioGRID) [PMID 30804502]; SRSF3 (BioGRID) [PMID 30804502]; SRSF4 (BioGRID) [PMID 30804502]; SRSF5 (BioGRID) [PMID 30804502]; SRSF6 (BioGRID) [PMID 30804502]; SRSF7 (BioGRID) [PMID 30804502]; SRSF8 (BioGRID) [PMID 30804502]; SRSF9 (BioGRID) [PMID 30804502]; SS18L2 (BioGRID) [PMID 30804502]; SSB (BioGRID) [PMID 27248496, 35831314].
H4C2 interacts with SSBP1 (IntAct/BioGRID) [PMID 22453275, 27248496]; SSR1 (BioGRID) [PMID 34079125]; SSR3 (BIND/BioGRID) [PMID 15688037, 30804502]; SSRP1 (IntAct/BioGRID) [PMID 21969370, 24463511, 28514442, 30804502, 33961781, 35271311 and 1 more]; STAG2 (BioGRID) [PMID 27248496, 30804502]; STAR (BIND) [PMID 15765097]; STAU1 (BioGRID) [PMID 30948266]; STEEP1 (BioGRID) [PMID 30804502]; STOM (BioGRID) [PMID 30804502]; STT3B (BioGRID) [PMID 30804502]; SUB1 (BioGRID) [PMID 30804502]; SUCO (IntAct/BioGRID) [PMID 30021884]; SUDS3 (BioGRID) [PMID 30804502]; SUMO1 (BioGRID) [PMID 30804502]; SUMO3 (BioGRID) [PMID 30804502]; SUN2 (BioGRID) [PMID 30804502]; SUPT16H (IntAct/BioGRID) [PMID 24463511, 27248496, 28514442, 30804502, 33961781, 35320725 and 1 more]; SUPT20H (BioGRID) [PMID 30804502]; SUPT3H (BioGRID) [PMID 30804502]; SUPT5H (BioGRID) [PMID 30804502]; SUPT6H (BioGRID) [PMID 30804502]; SUPT7L (BioGRID) [PMID 30804502]; SURF6 (BioGRID) [PMID 30804502]; SUZ12 (BioGRID) [PMID 24457600, 27248496, 30804502]; SVIL (IntAct/BioGRID) [PMID 30021884].
H4C2 interacts with SYDE2 (IntAct/BioGRID) [PMID 30021884]; SYF2 (BioGRID) [PMID 30804502]; SYMPK (BioGRID) [PMID 30804502]; SYNCRIP (BioGRID) [PMID 27248496, 30804502]; SYNE3 (BioGRID) [PMID 34079125]; SYNJ1 (BIND) [PMID 15345777]; TADA2A (BioGRID) [PMID 30804502]; TADA2B (BioGRID) [PMID 30804502]; TADA3 (BIND/BioGRID) [PMID 15688037, 30804502]; TAF1 (BioGRID) [PMID 14731392, 20393127, 27248496, 34056863]; TAF10 (BioGRID) [PMID 30804502]; TAF12 (DIP/BioGRID) [PMID 8598932, 30804502]; TAF15 (BioGRID) [PMID 8598932, 30804502]; TAF1A (BioGRID) [PMID 11163245, 15136563]; TAF1B (BioGRID) [PMID 15136563, 17179179]; TAF1C (BioGRID) [PMID 30804502]; TAF1L (BioGRID) [PMID 30804502]; TAF3 (BioGRID) [PMID 17884155]; TAF4 (BioGRID) [PMID 30804502]; TAF5 (BioGRID) [PMID 27248496, 30804502]; TAF5L (BioGRID) [PMID 30804502]; TAF6 (BioGRID) [PMID 27248496, 30804502]; TAF6L (BioGRID) [PMID 30804502]; TAF7 (BioGRID) [PMID 30804502]; TAF9 (DIP/BioGRID) [PMID 8598932, 30804502].
H4C2 interacts with TAF9B (BioGRID) [PMID 30804502]; TAPBP (BioGRID) [PMID 30804502]; TARDBP (BioGRID) [PMID 30804502]; TASOR (BioGRID) [PMID 30804502]; TBC1D1 (BIND) [PMID 15616580]; TBC1D10B (BioGRID) [PMID 27248496]; TBCD (IntAct/BioGRID) [PMID 30021884]; TBK1 (BioGRID) [PMID 37506885]; TBL1X (BIND/BioGRID) [PMID 12628926, 15601853, 30804502]; TBL1XR1 (BIND/BioGRID) [PMID 12628926, 30804502]; TBL2 (BioGRID) [PMID 30804502]; TBL3 (BioGRID) [PMID 30804502]; TBRG1 (BioGRID) [PMID 30804502]; TBX3 (BIND/BioGRID) [PMID 15616580, 30804502]; TBX5 (BioGRID) [PMID 35182466]; TCERG1 (BioGRID) [PMID 30804502]; TCF19 (BioGRID) [PMID 29042441]; TCF20 (BioGRID) [PMID 27248496, 30804502]; TCF3 (BioGRID) [PMID 30804502]; TCF7L2 (BioGRID) [PMID 30804502]; TCOF1 (BioGRID) [PMID 30804502]; TEAD1 (BioGRID) [PMID 30804502]; TEAD3 (BioGRID) [PMID 30804502]; TECR (BioGRID) [PMID 30804502]; TERF1 (BioGRID) [PMID 30804502].
H4C2 interacts with TERF2 (BioGRID) [PMID 30804502]; TERF2IP (IntAct/BioGRID) [PMID 21044950, 30804502]; TET3 (BioGRID) [PMID 30804502]; TEX101 (IntAct/BioGRID) [PMID 30097533]; TFAM (IntAct/BioGRID) [PMID 22453275, 30804502]; TFAP2A (BioGRID) [PMID 30804502]; TFAP2C (BioGRID) [PMID 30804502]; TFAP2D (BioGRID) [PMID 30804502]; TFAP4 (BioGRID) [PMID 30804502]; TFCP2 (BioGRID) [PMID 30804502, 31501420]; TFE3 (BioGRID) [PMID 30804502]; TFEB (BIND/BioGRID) [PMID 15688035, 30804502]; TFF1 (BIND) [PMID 15019994, 15345777]; TFIP11 (BioGRID) [PMID 30804502]; TFPT (BioGRID) [PMID 30804502]; TGFBR2 (BIND/IntAct) [PMID 15688037, 19088080]; TGOLN2 (BioGRID) [PMID 35696571]; THAP1 (BioGRID) [PMID 30804502]; THAP4 (BioGRID) [PMID 30804502]; THAP7 (BioGRID) [PMID 15561719]; THBS3 (BIND) [PMID 15765097]; THEM6 (BioGRID) [PMID 30804502]; THOC1 (BioGRID) [PMID 30804502]; THOC2 (BioGRID) [PMID 30804502]; THOC3 (BioGRID) [PMID 30804502].
H4C2 interacts with THOC5 (BioGRID) [PMID 30804502]; THOC6 (BioGRID) [PMID 30804502]; THOC7 (BioGRID) [PMID 30804502]; THRAP3 (BioGRID) [PMID 30804502]; TICRR (BioGRID) [PMID 30804502]; TIGD2 (BioGRID) [PMID 30804502]; TIGD5 (BioGRID) [PMID 30804502]; TIMM13 (BioGRID) [PMID 27248496, 30804502]; TIMM50 (BioGRID) [PMID 30804502]; TIMM8A (BioGRID) [PMID 30804502]; TIMM8B (BioGRID) [PMID 30804502]; TIMM9 (BioGRID) [PMID 30804502]; TINF2 (BioGRID) [PMID 30804502]; TJP1 (BioGRID) [PMID 27248496]; TKT (BioGRID) [PMID 27248496]; TLE1 (IntAct) [PMID 24596249]; TLE3 (BioGRID) [PMID 28689657]; TLX3 (BioGRID) [PMID 30804502]; TM4SF4 (BIND) [PMID 15688037]; TMA16 (BioGRID) [PMID 30804502]; TMEM109 (BioGRID) [PMID 30804502]; TMEM201 (BioGRID) [PMID 30804502]; TMEM209 (BioGRID) [PMID 30804502]; TMEM214 (BioGRID) [PMID 30804502]; TMEM237 (BioGRID) [PMID 30804502].
H4C2 interacts with TMEM33 (BioGRID) [PMID 30804502]; TMEM41B (BioGRID) [PMID 30804502]; TMEM50B (BIND) [PMID 15345777]; TMF1 (IntAct) [PMID 24502978]; TMOD1 (BioGRID) [PMID 33961781]; TMPO (BioGRID) [PMID 28902428, 30804502]; TMTC3 (BioGRID) [PMID 30804502]; TNF (BIND) [PMID 15688035]; TNFAIP3 (BIND) [PMID 15688035]; TNFRSF10B (BIND) [PMID 15765097]; TNFRSF1A (IntAct) [PMID 14743216]; TNPO2 (BioGRID) [PMID 27248496]; TOMM70 (IntAct) [PMID 36217030]; TONSL (IntAct/BioGRID) [PMID 27248496, 28514442, 30804502, 33961781]; TOP1 (BioGRID) [PMID 30804502]; TOP2A (BioGRID) [PMID 27248496, 30804502, 35271311]; TOP2B (BioGRID) [PMID 30804502]; TOP3A (BioGRID) [PMID 30804502]; TOPBP1 (BIND/BioGRID) [PMID 15688037, 24239288, 30804502]; TOR1AIP1 (BioGRID) [PMID 30804502]; TOX4 (BioGRID) [PMID 30804502]; TP53 (BioGRID) [PMID 32807901]; TP53BP1 (IntAct/DIP/BioGRID) [PMID 16415788, 17190600, 22373579, 23377543, 23760478, 25579814 and 4 more]; TP53INP1 (BIND) [PMID 15765097]; TPT1 (IntAct) [PMID 27607350].
H4C2 interacts with TPX2 (BioGRID) [PMID 30804502]; TRA2A (BioGRID) [PMID 30804502]; TRA2B (BioGRID) [PMID 30804502]; TRAM1 (BioGRID) [PMID 30804502]; TRERF1 (BIND) [PMID 15688035]; TREX1 (BIND/BioGRID) [PMID 15688037, 30804502]; TRIM23 (BioGRID) [PMID 35844135]; TRIM24 (IntAct/DIP/BioGRID) [PMID 21164480, 21531907, 31753913]; TRIM25 (IntAct) [PMID 22810585]; TRIM27 (BioGRID) [PMID 30804502]; TRIM28 (DIP/BioGRID) [PMID 21531907, 30804502, 32402252]; TRIM29 (BioGRID) [PMID 26095369, 26381412]; TRIM31 (BioGRID) [PMID 34650049]; TRIM33 (DIP) [PMID 21531907]; TRIM37 (BioGRID) [PMID 33194618]; TRIM55 (BIND) [PMID 15765097]; TRIM67 (BioGRID) [PMID 36215168]; TRIP12 (BioGRID) [PMID 27248496, 30804502]; TRIP4 (BioGRID) [PMID 27684187]; TRMT112 (BioGRID) [PMID 30804502]; TRRAP (IntAct/BioGRID) [PMID 24463511, 27248496, 30804502]; TSPYL1 (BioGRID) [PMID 27248496]; TSPYL5 (IntAct/BioGRID) [PMID 24981860, 35772497]; TTC1 (BioGRID) [PMID 22863883]; TTF1 (BioGRID) [PMID 30804502].
H4C2 interacts with TTF2 (BioGRID) [PMID 30804502]; TTN (BioGRID) [PMID 30804502]; TUBA1A (BioGRID) [PMID 30804502]; TUBA1C (BioGRID) [PMID 27248496, 35831314]; TUBA3C (IntAct/BioGRID) [PMID 28514442]; TUBA3D (IntAct) [PMID 28514442]; TUBB (BioGRID) [PMID 27248496]; TUBB2A (BioGRID) [PMID 30804502]; TUBB4B (BioGRID) [PMID 27248496, 30804502, 35831314]; TUBB8 (BioGRID) [PMID 30804502]; TUBG1 (BioGRID) [PMID 23443559, 27248496]; TWIST1 (IntAct) [PMID 21983900, 24525235]; U2AF1 (BioGRID) [PMID 27248496, 30804502]; U2AF2 (BioGRID) [PMID 27248496, 30804502]; U2SURP (BioGRID) [PMID 27248496, 30804502]; UBA1 (BioGRID) [PMID 27248496]; UBA52 (IntAct/BioGRID) [PMID 30021884]; UBB (BioGRID) [PMID 30021884]; UBC (BioGRID) [PMID 30021884]; UBE2I (BioGRID) [PMID 14578449, 30804502]; UBE2O (BioGRID) [PMID 36273042]; UBN1 (BioGRID) [PMID 30804502]; UBN2 (BioGRID) [PMID 30804502]; UBP1 (BioGRID) [PMID 30804502]; UBQLN1 (BioGRID) [PMID 27248496].
H4C2 interacts with UBQLN2 (BioGRID) [PMID 30442662]; UBQLN4 (BioGRID) [PMID 27248496, 30804502]; UBR7 (BioGRID) [PMID 30923315, 34786730]; UBTF (BioGRID) [PMID 30804502]; UCHL5 (BioGRID) [PMID 21800051, 30804502]; UFL1 (BioGRID) [PMID 32807901]; UHRF1 (BioGRID) [PMID 30804502]; UIMC1 (BioGRID) [PMID 30804502]; ULBP3 (BIND) [PMID 15688035]; UQCRH (BioGRID) [PMID 30804502]; URB1 (BIND/BioGRID) [PMID 15345777, 30804502]; URB1-AS1 (BIND) [PMID 15345777]; USF1 (BioGRID) [PMID 30804502]; USF2 (BioGRID) [PMID 30804502]; USF3 (IntAct/BioGRID) [PMID 30021884]; USP14 (BioGRID) [PMID 30425250]; USP15 (BioGRID) [PMID 31952546]; USP16 (BioGRID) [PMID 21090589]; USP18 (BioGRID) [PMID 29285303]; USP3 (BioGRID) [PMID 30804502]; USP36 (BioGRID) [PMID 30804502]; USP39 (BioGRID) [PMID 30804502]; USP42 (BioGRID) [PMID 30804502]; USP48 (BioGRID) [PMID 27248496, 33903120]; USP7 (BioGRID) [PMID 27248496, 30804502].
H4C2 interacts with UTP15 (IntAct/BioGRID) [PMID 30021884]; UTP18 (BioGRID) [PMID 30804502]; UTP20 (BioGRID) [PMID 30804502]; UTP4 (BioGRID) [PMID 30804502]; UTRN (BioGRID) [PMID 27248496]; VAMP5 (BioGRID) [PMID 30804502]; VAPA (BioGRID) [PMID 30804502, 35271311]; VAPB (BioGRID) [PMID 30804502]; VARS1 (BioGRID) [PMID 27248496]; VCAM1 (IntAct/BioGRID) [PMID 19738201, 22623428]; VCP (BioGRID) [PMID 35562734]; VCPIP1 (BioGRID) [PMID 30804502]; VEZF1 (BioGRID) [PMID 30804502]; VHL (BIND/BioGRID) [PMID 15688037, 22234250, 30804502]; VIM (BioGRID) [PMID 27248496, 30804502]; VIRMA (BioGRID) [PMID 29507755]; VKORC1 (BioGRID) [PMID 30804502]; VPS72 (IntAct/BioGRID) [PMID 24463511, 30804502]; VRK1 (BioGRID) [PMID 28927264]; VRK2 (BioGRID) [PMID 30804502]; VRK3 (BioGRID) [PMID 28927264, 30804502]; VWF (IntAct/BioGRID) [PMID 30021884]; WAC (BioGRID) [PMID 30804502]; WBP2 (BioGRID) [PMID 27578003]; WDR18 (BioGRID) [PMID 30804502].
H4C2 interacts with WDR19 (BIND) [PMID 15616580]; WDR3 (BioGRID) [PMID 30804502]; WDR33 (BioGRID) [PMID 30804502]; WDR36 (BioGRID) [PMID 30804502]; WDR4 (IntAct/DIP/BioGRID) [PMID 26751069]; WDR43 (BioGRID) [PMID 30804502]; WDR5 (BioGRID) [PMID 24360965, 30804502, 33022573]; WDR75 (BioGRID) [PMID 30804502]; WDR76 (BioGRID) [PMID 27248496, 30804502, 31353912]; WDR77 (IntAct/DIP) [PMID 20951943, 23071334, 26912361]; WDR82 (BioGRID) [PMID 27248496, 30804502]; WDR89 (BioGRID) [PMID 30804502]; WIZ (BioGRID) [PMID 27248496, 30804502, 33961781]; WNK1 (BIND) [PMID 15616580]; WRN (BioGRID) [PMID 30804502]; WRNIP1 (BIND) [PMID 15688035]; WTAP (IntAct/BioGRID) [PMID 29507755, 30804502]; WWP1 (BioGRID) [PMID 35264565]; WWP2 (BioGRID) [PMID 25071155, 31048545]; WWTR1 (BioGRID) [PMID 30804502]; XAB2 (BioGRID) [PMID 30804502]; XPC (IntAct/BioGRID) [PMID 27248496, 28514442, 30804502, 33961781]; XPO1 (BioGRID) [PMID 27248496]; XPO7 (BioGRID) [PMID 22863883]; XRCC1 (BioGRID) [PMID 30804502].
H4C2 interacts with XRCC4 (BioGRID) [PMID 35831314]; XRCC5 (IntAct/BioGRID) [PMID 24463511, 27248496, 30804502]; XRCC6 (IntAct/BioGRID) [PMID 24463511, 27248496, 30804502]; XRN2 (BioGRID) [PMID 30804502]; YAF2 (BioGRID) [PMID 30804502]; YAP1 (BioGRID) [PMID 27684187, 30804502, 31501420]; YARS1 (BioGRID) [PMID 27248496]; YBX1 (BioGRID) [PMID 27248496]; YBX3 (BioGRID) [PMID 35831314]; YEATS2 (BioGRID) [PMID 30804502]; YEATS4 (BioGRID) [PMID 30804502]; YIPF5 (BioGRID) [PMID 30804502]; YLPM1 (BioGRID) [PMID 30804502]; YTHDC1 (BioGRID) [PMID 30804502]; YWHAB (BioGRID) [PMID 27248496]; YWHAE (BioGRID) [PMID 19766566, 20462248]; YWHAG (IntAct) [PMID 32814053]; YWHAQ (BioGRID) [PMID 15161933, 20618440, 27248496]; YWHAZ (IntAct/BioGRID) [PMID 15161933, 19766566, 20618440, 27248496]; YY1 (IntAct/BioGRID) [PMID 30021884, 30804502]; ZBED4 (BioGRID) [PMID 30804502]; ZBTB14 (BioGRID) [PMID 30804502]; ZBTB17 (BioGRID) [PMID 30804502]; ZBTB20 (BioGRID) [PMID 30804502]; ZBTB39 (BioGRID) [PMID 30804502].
H4C2 interacts with ZBTB44 (BioGRID) [PMID 30804502]; ZBTB7A (BioGRID) [PMID 30804502]; ZBTB7B (BioGRID) [PMID 30804502]; ZC3H11A (BioGRID) [PMID 30804502]; ZC3H13 (BioGRID) [PMID 30804502]; ZC3H14 (BioGRID) [PMID 30804502]; ZC3H18 (IntAct/BioGRID) [PMID 29298432, 30804502]; ZC3H8 (BioGRID) [PMID 30804502]; ZC3HAV1 (BioGRID) [PMID 30804502]; ZCCHC7 (BioGRID) [PMID 30804502]; ZCCHC8 (BioGRID) [PMID 30804502]; ZFAT (BIND) [PMID 15765097]; ZFC3H1 (BioGRID) [PMID 30804502]; ZFP64 (BioGRID) [PMID 30804502]; ZFR (BioGRID) [PMID 27248496, 30804502]; ZFX (BioGRID) [PMID 30804502]; ZIC5 (BioGRID) [PMID 30804502]; ZKSCAN8 (BioGRID) [PMID 30804502]; ZMYM2 (BioGRID) [PMID 27248496, 30804502]; ZMYM3 (BioGRID) [PMID 27248496, 30804502]; ZMYM4 (BioGRID) [PMID 30804502]; ZMYND11 (BioGRID) [PMID 25593309, 35705031]; ZMYND8 (BioGRID) [PMID 25593309, 26655721, 27248496, 30804502, 31753913]; ZNF106 (BioGRID) [PMID 30804502]; ZNF146 (BioGRID) [PMID 30804502].
H4C2 interacts with ZNF148 (BioGRID) [PMID 30804502]; ZNF205 (BioGRID) [PMID 30804502]; ZNF219 (BioGRID) [PMID 30804502]; ZNF221 (BioGRID) [PMID 30804502]; ZNF276 (BioGRID) [PMID 30804502]; ZNF281 (BioGRID) [PMID 30804502]; ZNF318 (BioGRID) [PMID 30804502]; ZNF319 (BioGRID) [PMID 30804502]; ZNF326 (BioGRID) [PMID 30804502]; ZNF330 (BioGRID) [PMID 34079125]; ZNF395 (BioGRID) [PMID 30804502]; ZNF48 (BioGRID) [PMID 30804502]; ZNF512B (BioGRID) [PMID 30804502, 33961781]; ZNF598 (BioGRID) [PMID 28685749]; ZNF609 (BioGRID) [PMID 30804502]; ZNF629 (BioGRID) [PMID 30804502]; ZNF638 (BioGRID) [PMID 30804502]; ZNF644 (BioGRID) [PMID 30804502]; ZNF668 (BioGRID) [PMID 30804502]; ZNF687 (BioGRID) [PMID 30804502]; ZNF727 (BioGRID) [PMID 29104064]; ZNF740 (BioGRID) [PMID 30804502]; ZNF768 (BioGRID) [PMID 30804502]; ZNF845 (BioGRID) [PMID 30804502]; ZNHIT1 (BioGRID) [PMID 30804502].
H4C2 interacts with ZRANB1 (BioGRID) [PMID 35944360]; ZSCAN21 (BioGRID) [PMID 30804502]; ZSCAN29 (BioGRID) [PMID 30804502]; ZSCAN30 (BioGRID) [PMID 30804502]; ZSCAN5A (BioGRID) [PMID 30804502]; ZYX (BioGRID) [PMID 22863883]; ZZZ3 (BioGRID) [PMID 30804502].
H4C2 is affected by double-stranded DNA (IntAct) [PMID 14681455, 20498094, 21812398, 24311584, 26694698]; double-stranded DNA fragment (IntAct) [PMID 14681455, 18097444, 23324462].
H4C2 is in a complex with ASF1A (CORUM) [PMID 14718166, 22407294]; ASF1B (CORUM) [PMID 14718166]; CALM1 (CORUM) [PMID 16522924]; CALM2 (CORUM) [PMID 16522924]; CALM3 (CORUM) [PMID 16522924]; CALR (CORUM) [PMID 16522924]; CDAN1 (CORUM) [PMID 22407294]; CENPA (IntAct/CORUM) [PMID 14681455, 18097444, 21478274, 23324462, 27499292]; CENPB (CORUM) [PMID 27499292]; CENPC (CORUM) [PMID 27499292]; CENPH (CORUM) [PMID 27499292]; CENPI (CORUM) [PMID 27499292]; CENPL (CORUM) [PMID 27499292]; CENPN (CORUM) [PMID 27499292]; CENPT (CORUM) [PMID 27499292]; CHAF1A (CORUM) [PMID 14718166]; CHAF1B (CORUM) [PMID 14718166]; CREBBP (CORUM) [PMID 15607978]; DNTT (CORUM) [PMID 12786946]; DNTTIP2 (CORUM) [PMID 12786946]; EIF3L (CORUM) [PMID 16522924]; H2AC1 (CORUM) [PMID 27499292]; H2AC20 (CORUM) [PMID 12786946]; H2AC4 (IntAct) [PMID 14681455, 18097444, 20498094, 21812398, 23324462, 26694698]; H2AC8 (IntAct) [PMID 14681455, 18097444, 20498094, 21812398, 23324462, 26694698].
H4C2 is in a complex with H2AX (CORUM) [PMID 16522924]; H2AZ1 (IntAct) [PMID 14681455, 24311584]; H2AZ2 (IntAct) [PMID 14681455, 24311584]; H2BC11 (IntAct) [PMID 14681455, 18097444, 20498094, 21812398, 23324462, 24311584 and 1 more]; H2BC14 (CORUM) [PMID 16522924]; H2BC21 (CORUM) [PMID 12786946]; H2BC26 (CORUM) [PMID 16522924]; H2BC3 (CORUM) [PMID 16522924, 27499292]; H3-3A (CORUM) [PMID 14718166]; H3-3B (CORUM) [PMID 14718166]; H3-4 (IntAct) [PMID 14681455, 20498094]; H3C1 (IntAct/CORUM) [PMID 12786946, 14681455, 14718166, 15607978, 21812398, 22407294 and 2 more]; H3C10 (IntAct/CORUM) [PMID 12786946, 14681455, 14718166, 15607978, 21812398, 22407294 and 2 more]; H3C11 (IntAct/CORUM) [PMID 12786946, 14681455, 14718166, 15607978, 21812398, 22407294 and 2 more]; H3C12 (IntAct/CORUM) [PMID 12786946, 14681455, 14718166, 15607978, 21812398, 22407294 and 2 more]; H3C13 (IntAct) [PMID 14681455, 26694698]; H3C14 (IntAct) [PMID 14681455, 26694698]; H3C15 (IntAct) [PMID 14681455, 26694698]; H3C2 (IntAct/CORUM) [PMID 12786946, 14681455, 14718166, 15607978, 21812398, 22407294 and 2 more]; H3C3 (IntAct/CORUM) [PMID 12786946, 14681455, 14718166, 15607978, 21812398, 22407294 and 2 more]; H3C4 (IntAct/CORUM) [PMID 12786946, 14681455, 14718166, 15607978, 21812398, 22407294 and 2 more]; H3C6 (IntAct/CORUM) [PMID 12786946, 14681455, 14718166, 15607978, 21812398, 22407294 and 2 more]; H3C7 (IntAct/CORUM) [PMID 12786946, 14681455, 14718166, 15607978, 21812398, 22407294 and 2 more]; H3C8 (IntAct/CORUM) [PMID 12786946, 14681455, 14718166, 15607978, 21812398, 22407294 and 2 more]; HAT1 (CORUM) [PMID 14718166].
H4C2 is in a complex with HES1 (CORUM) [PMID 15607978]; HIRA (CORUM) [PMID 14718166]; HJURP (CORUM) [PMID 21478274, 27499292]; HNRNPR (CORUM) [PMID 16522924]; HSPA5 (CORUM) [PMID 16522924]; IPO4 (CORUM) [PMID 14718166, 22407294]; KAT2B (CORUM) [PMID 15607978]; MCM2 (CORUM) [PMID 26186914]; NASP (CORUM) [PMID 14718166]; NONO (CORUM) [PMID 15607978]; NPM1 (CORUM) [PMID 16522924]; PABPC1 (CORUM) [PMID 16522924]; PARP1 (CORUM) [PMID 15607978]; POLR2A (CORUM) [PMID 15607978]; PTCD3 (CORUM) [PMID 16522924]; RBBP4 (CORUM) [PMID 14718166]; RSF1 (CORUM) [PMID 27499292]; SRC (CORUM) [PMID 15607978]; SRSF1 (CORUM) [PMID 26186914]; SSB (CORUM) [PMID 16522924]; SSRP1 (CORUM) [PMID 16522924, 27499292]; SUPT16H (CORUM) [PMID 16522924, 27499292]; YBX3 (CORUM) [PMID 16522924].